GO term: regulation of arachidonate secretion
Species: Macaca mulatta
Database: Gene Ontology annotations
Description: Any process that modulates the rate, frequency, or extent of arachidonic acid secretion, the controlled release of arachidonic acid from a cell or a tissue.
Identifier: GO:0090237
Synonyms: regulation of arachidonic acid secretion
Parent terms: is a regulation of icosanoid secretion
Regulates: regulates arachidonate secretion
Child terms with annotated genes: positive regulation of arachidonate secretion (3)
Aspect: biological process
Evidence codes: IEA electronic annotation

Genes annotated directly (1):
- SYK (spleen associated tyrosine kinase): involved in, IEA

Further genes annotated to more specific terms (3):
- LOC717517 (group 10 secretory phospholipase A2)
- AVPR1B (arginine vasopressin receptor 1B)
- PLA2R1 (phospholipase A2 receptor 1)
